Organism: Homo sapiens
Source: Enrichr library Rummagene signatures
Set type: gene sets mined from supplementary tables of open-access papers
Resource: https://rummagene.com/

Labelled up (69):
- ACSM2A (acyl-CoA synthetase medium chain family member 2A)
- ACSM2B (acyl-CoA synthetase medium chain family member 2B)
- APOBEC2 (apolipoprotein B mRNA editing enzyme catalytic subunit 2)
- BCAS1 (brain enriched myelin associated protein 1)
- C1S (complement C1s)
- CATSPER3 (cation channel sperm associated 3)
- CBLN3 (cerebellin 3 precursor)
- CITED2 (Cbp/p300 interacting transactivator with ED-rich tail 2)
- CPA6 (carboxypeptidase A6)
- DCLK3 (doublecortin like kinase 3)
- DIRAS2 (DIRAS family GTPase 2)
- DUSP1 (dual specificity phosphatase 1)
- FMO3 (flavin containing dimethylaniline monoxygenase 3)
- FOS (Fos proto-oncogene, AP-1 transcription factor subunit)
- G0S2 (G0/G1 switch 2)
- GARIN1A (golgi associated RAB2 interactor 1A)
- GFI1B (growth factor independent 1B transcriptional repressor)
- GLDN (gliomedin)
- H1-2 (H1.2 linker histone, cluster member)
- H1-3 (H1.3 linker histone, cluster member)
- H1-4 (H1.4 linker histone, cluster member)
- H1-5 (H1.5 linker histone, cluster member)
- H2BC11 (H2B clustered histone 11)
- H2BC18 (H2B clustered histone 18)
- H2BC26 (H2B clustered histone 26)
- HABP2 (hyaluronan binding protein 2)
- HEPACAM2 (HEPACAM family member 2)
- HES1 (hes family bHLH transcription factor 1)
- HOXA9 (homeobox A9)
- HSPA1A (heat shock protein family A (Hsp70) member 1A)
- HSPA1B (heat shock protein family A (Hsp70) member 1B)
- IFIT1 (interferon induced protein with tetratricopeptide repeats 1)
- IFIT1B (interferon induced protein with tetratricopeptide repeats 1B)
- IL27 (interleukin 27)
- ITIH2 (inter-alpha-trypsin inhibitor heavy chain 2)
- JUN (Jun proto-oncogene, AP-1 transcription factor subunit)
- LYRM9 (LYR motif containing 9)
- LZTS1 (leucine zipper tumor suppressor 1)
- MALRD1 (MAM and LDL receptor class A domain containing 1)
- MAP3K12 (mitogen-activated protein kinase kinase kinase 12)
- MEMO1 (mediator of cell motility 1)
- MMP11 (matrix metallopeptidase 11)
- MYBPHL (myosin binding protein H like)
- PCED1B (PC-esterase domain containing 1B)
- PCK1 (phosphoenolpyruvate carboxykinase 1)
- PCYT1B (phosphate cytidylyltransferase 1B, choline)
- PDK4 (pyruvate dehydrogenase kinase 4)
- PIF1 (PIF1 5'-to-3' DNA helicase)
- PIM1 (Pim-1 proto-oncogene, serine/threonine kinase)
- PLSCR5 (phospholipid scramblase family member 5)
- POPDC3 (popeye domain cAMP effector 3)
- PPY (pancreatic polypeptide)
- PRSS1 (serine protease 1)
- PRSS2 (serine protease 2)
- PRSS3 (serine protease 3)
- PRSS3P2 (PRSS3 pseudogene 2)
- RARB (retinoic acid receptor beta)
- RBM43 (RNA binding motif protein 43)
- RGMA (repulsive guidance molecule BMP co-receptor a)
- RUMY1 (regulator of UNG2 and MKLN1 interacting yippee protein 1)
- RUMY2 (RUMY family member 2)
- RUMY3 (RUMY family member 3)
- RUMY4 (RUMY family member 4)
- SERPINA3 (serpin family A member 3)
- SLC30A10 (solute carrier family 30 member 10)
- TCF24 (transcription factor 24)
- TEX29 (testis expressed 29)
- TMPRSS9 (transmembrane serine protease 9)
- ZFP36L2 (ZFP36 like 2 zinc finger CCCH-type)

Gene list: PMC4548914-12866 2015 508 MOESM1 ESM.xlsx-GLU Vs LAC GLU up-Gene
Study: PMC4548914
